TG(18:1(11Z)/20:3n6/20:4(5Z,8Z,11Z,14Z))
Homo sapiens, Harmonizome dataset HMDB Metabolites of Enzymes

Link: http://www.hmdb.ca/metabolites/HMDB49460
Set type: metabolite
Association: protein-metabolite associations by manual literature curation
Measurement: association by literature curation

Genes (34):
APOA1 APOA4 APOA5 APOB APOC3 APOE CD36 CEL CES1 CETP CPT1A CPT1B CPT2 DGAT1 DGAT2 LIPA LIPC LIPE LIPF LIPG LPL MGLL MOGAT1 MOGAT2 MOGAT3
MTTP P4HB PLB1 PNLIP PNLIPRP1 PNLIPRP2 PNPLA3 PNPLA4 SLC27A1
